# fused dorsal root ganglion

Organism: Mus musculus (genes given as human orthologs)
Source: Harmonizome dataset MPO Gene-Phenotype Associations
Set type: phenotype
Association: gene-phenotype associations from phenotyping studies of knockout mice
Measurement: association by various assays depending on phenotype

loss of DRG spacing pattern and the appearance of two or more ganglia as one (Mammalian Phenotype Ontology, MP_0000963)

Genes (10):
CITED2, DLL1, DLL3, LFNG, LRP6, MESP2, NRARP, PSEN1, TBX18, UNCX

Link: http://www.informatics.jax.org/searches/Phat.cgi?id=MP:0000963
